RXRG (retinoid X receptor gamma)
Homo sapiens, ChEA3 tissue library, breast

Content: genes co-expressed with the factor in samples of this tissue

Co-expressed genes (300):
SLC24A5, SLC5A4, TYR, FRG2DP, RP11-218E15.1, CBX3P7, LZTS1, DCT, SPATS1, RP11-21I4.3, PLP1, TYRP1, UGT2B26P, IGSF11, AP000445.1, RP13-324D24.1, TUBB4A, COX7BP1, CAPN3, RP11-72M10.2, MLANA, IFNWP5, LLPAC-136A2.1, MITF, FXYD6P2,
GPR143, MYO5A, QPCT, AF001550.9, CCN3, TRIM51, RP11-203P23.2, FOXD3, TRIM48, AC087499.9, HPS5, HOXD13, RP11-46I1.2, AC087499.5, IFNWP18, PAGE2, AP000705.6, GJB1, S100B, MFSD12, OR51B4, AC009274.6, CTAG2, HOXD12, C2orf69P2,
OR52D1, TRIM9, BMS1P13, DAAM2, MAGEA1, KRT19P6, ABCB5, EPHA3, TBC1D16, C10orf90, KAT2B, MIEF1, ACP5, AC005105.2, FARP2, ETV5, FAM86DP, BCHE, INPP5F, RP11-712L6.8, PMEL, RP11-263F14.3, OR51K1P, KRTAP19-1, MEGF10,
OR51B5, TRPV2, PLOD3, ARHGAP31, ST6GALNAC3, TBC1D7, PAGE2B, ZNF106, RP11-378I6.3, ATP6V1B2, EBLN1, PMP2, GUCD1, AC093787.1, RP11-12A20.11, HCG4, ST3GAL4, RP5-1033K19.2, TRIB2, SLC1A4, MIMS1, AC087499.7, MGAT5, RNF175, WDFY1,
RP11-467M13.3, TTYH2, H1-9P, BACE2, NRROS, ST3GAL6, SLC67A1-AS, AGGF1P6, ZNF697, HSD3BP5, STK32B, ANO3, AC013264.1, KRTAP7-1, RP11-510I6.3, UBL7, EDNRB, GYPC, FAM81A, RASSF3, TXNP1, MAGEA12, DSTYK, RP11-386M24.1, GPRC5B,
OR51I2, NR0B1, SHQ1, CPSF1P1, RP11-536C10.5, SPP1, POU3F2, LPXN, CLCN5, FAM167B, ZNF773, M6PR, GAS7, SOX5, RP11-167P23.4, TRPM8, NRP2, WRAP73, TGFBRAP1, WWTR1, TRPM1, FAM156A, MTHFD2P3, SNX30, RP11-397J20.1,
CYCSP12, TRIM2, NF1P11, HSD3BP3, SV2A, RARRES2P10, C1QTNF4, AC006994.3, RP4-738P15.4, ZC3HC1, SAMM50, PCDHB18P, CCL27, DNM1P38, EIF4EBP2P1, RBM28, AP000859.4, APOBEC3B, SLC22A6, NUP58P1, DYNC1I1, SPMIP2, AC004840.8, RP11-529A4.9, OPN5,
RP4-735N21.1, GNRH2, MMD2, VN2R9P, PHB2P1, KBTBD13, PPATP2, RBBP4P3, RP11-135M8__A.1, OR5AQ1P, RP11-69I13.1, RP11-831F12.3, AC007115.3, RP11-448G4.2, RP11-166J5.1, MOB2, RP11-398A8.1, RP11-62L10.1, PANK2, RP11-15D14.1, RP11-708L7.7, RPL17P49, ZNF646P1, AC006427.2, SUMO2P4,
LL22NC03-30E12.10, RP11-863N1.4, RP11-371E8.2, RP11-313I2.7, RP11-529P9.1, GU182353.1, MYT1, SS18L2P2, WT1, TMA16P2, ROBO2P1, XXBAC-BPG637J10.3, KB-1410C5.1, RP11-333E13.4, CTB-60E11.11, AC073387.2, CTB-23I7.1, TMEM151A, OR5BR1P, LLNLF-18A12.1, PAX3, AC093063.2, CEACAM18, EIF4EBP2P2, XXBAC-BCX105G6.11,
ATP5MFP3, KRT18P12, RP11-267C16.2, OR7E43P, FAM170B, RP3-495O10.1, CTSL3P, RAB38, RP11-63K6.5, RRM2P4, RP11-454K7.2, IGLV3-4, RPL35AP22, COMMD4, RP11-68L18.2, STXBP1, RPL23AP44, SRPX, RP11-1365D11.1, RP11-49P4.7, MAST3, HMGB3P17, GRXCR2, CXCL1P1, RP11-358N4.6,
OR11H12, IL36RN, TMCO2, LL22NC03-30E12.11, RP11-317F20.2, MTND5P4, RP11-588D3.1, SLC39A12, RP11-305A4.5, RP11-322L17.1, GRIFIN, OR3A5P, RP11-451F20.1, GS1-115M3.4, ERICH6B, PLA2G4E, RP11-63E16.1, RP11-485C11.1, RPL18AP2, RP11-266L9.3, RP11-210L7.1, SLC22A16, AKAP4, MRGPRX4, SDCBP,
SIRT2, NOS1AP, NKX2-1, TMX4, OR13C1P, RP11-666A1.4, UMODL1, MAGEA6, CUBN, RP11-759A9.2, OR3A4P, VWCE, IL38, RP11-475I24.7, RPL7P41, KRT8P21, DRAXINP1, CRPP1, RSPH6A, AC006548.19, TAS2R63P, TMEM201, RP1-95L4.2, BMP8A, RASA4CP
